Organism: Bos taurus
Source: Gene Ontology annotations
Aspect: biological process
Evidence codes: IEA electronic annotation

Genes annotated directly (1):
- MVP (major vault protein): involved in, IEA

Further genes annotated to more specific terms (14):
APOH E1B863 F12 F13A1 F8 FBLN1 FGA FGB FGG FN1 GP1BA GP5 GP9 THBS1

GO term: protein activation cascade
A sequential series of modifications to a set of proteins where the product of one reaction catalyzes the following reaction, ultimately leading to the generation of a mature protein. Modifications typically include proteolysis or covalent modification, and may also include binding events.
Identifier: GO:0072376
Synonyms: protein activation pathway; protein activitory cascade
Parent terms: is a protein maturation
Child terms with annotated genes: kinin cascade (1); blood coagulation, intrinsic pathway (6); blood coagulation, common pathway (2); blood coagulation, fibrin clot formation (13)
